Cell type: Germ cells, Gonad
Species: Gallus gallus
Database: singleCellBase
Papers: Insights into Gonadal Sex Differentiation Provided by Single-Cell Transcriptomics in the Chicken Embryo
Tissue: Gonad

Markers, PMID 32268081 (3):
- DAZL (deleted in azoospermia like)
- DDX4 (DEAD-box helicase 4)
- CLDN1 (claudin 1)
